Organism: Homo sapiens
Source: Harmonizome dataset GeneRIF Biological Term Annotations
Set type: biological term
Association: gene-biological term associations from literature-supported statements describing functions of genes
Measurement: association by literature curation

Genes (47):
- ABCC2 (ATP binding cassette subfamily C member 2)
- ABCG2 (ATP binding cassette subfamily G member 2 (JR blood group))
- ADAMTS13 (ADAM metallopeptidase with thrombospondin type 1 motif 13)
- ADORA2A (adenosine A2a receptor)
- AICDA (activation induced cytidine deaminase)
- BMP4 (bone morphogenetic protein 4)
- BMP6 (bone morphogenetic protein 6)
- CCR5 (C-C motif chemokine receptor 5)
- CD274 (CD274 molecule)
- COL2A1 (collagen type II alpha 1 chain)
- CTBP1 (C-terminal binding protein 1)
- CTNNB1 (catenin beta 1)
- CXCR4 (C-X-C motif chemokine receptor 4)
- DDB1 (damage specific DNA binding protein 1)
- DMPK (DM1 protein kinase)
- DRD5 (dopamine receptor D5)
- ECEL1 (endothelin converting enzyme like 1)
- F8 (coagulation factor VIII)
- H2AX (H2A.X variant histone)
- IGSF1 (immunoglobulin superfamily member 1)
- IL22 (interleukin 22)
- IL22RA1 (interleukin 22 receptor subunit alpha 1)
- IL5 (interleukin 5)
- IRS1 (insulin receptor substrate 1)
- KRAS (KRas proto-oncogene, GTPase)
- KRT15 (keratin 15)
- KRT19 (keratin 19)
- LEP (leptin)
- LHX4 (LIM homeobox 4)
- LTF (lactotransferrin)
- MAPT (microtubule associated protein tau)
- MEFV (MEFV innate immunity regulator, pyrin)
- MYT1L (myelin transcription factor 1 like)
- NRP1 (neuropilin 1)
- P2RX7 (purinergic receptor P2X 7)
- PAH (phenylalanine hydroxylase)
- POMGNT1 (protein O-linked mannose N-acetylglucosaminyltransferase 1 (beta 1,2-))
- SACS (sacsin molecular chaperone)
- SLC44A2 (solute carrier family 44 member 2 (CTL2 blood group))
- SMAD3 (SMAD family member 3)
- SOX9 (SRY-box transcription factor 9)
- ST8SIA6 (ST8 alpha-N-acetyl-neuraminide alpha-2,8-sialyltransferase 6)
- STAT6 (signal transducer and activator of transcription 6)
- TNFRSF11A (TNF receptor superfamily member 11a)
- TNFRSF11B (TNF receptor superfamily member 11b)
- TNFSF11 (TNF superfamily member 11)
- VWF (von Willebrand factor)

Gene set: variably
